GO2000353 positive regulation of endothelial cell apoptotic process
Mus musculus, miEAA, miRWalk GO mature

microRNAs (1):
- mmu-miR-181a-5p
